circulatory system development (GO:0072359)
Drosophila melanogaster, FlyEnrichr library GO Biological Process 2018

Set type: genes annotated to a Gene Ontology biological process

Genes (54):
Acer, Abd-B, twi, sgg, Tl, LanA, wupA, Antp, Doc1, tin, srp, Galphao, pnt, tup, Ras85D, htl, Tina-1, Sur, grn, lbe, prc, arm, Tm2, Med, Mef2,
dpp, lbl, dl, Ubx, apt, GATAd, pnr, fz, hh, tkv, H15, shg, GATAe, Mad, CG3226, pan, abd-A, betaTub60D, zfh1, numb, svp, slp1, mid, eve, ush,
Act57B, Axn, stumps, bap
